# Germ cell, Embryo

Organism: Homo sapiens
Source: CellMarker 2.0
Tissue: Embryo
Condition: normal

Marker genes (11):
- BMP15 (bone morphogenetic protein 15): experiment (PMID 15189828)
- DAZL (deleted in azoospermia like): experiment (PMID 24571984, 25418731)
- DDX4 (DEAD-box helicase 4): reported as VASA; experiment (PMID 15189828)
- DPPA3 (developmental pluripotency associated 3): reported as STELLA; experiment (PMID 24571984)
- GDF9 (growth differentiation factor 9): experiment (PMID 15189828); review (PMID 33647482)
- NANOG (Nanog homeobox): experiment (PMID 29528446)
- NLRP5 (NLR family pyrin domain containing 5): reported as MATER; experiment (PMID 15189828)
- POU5F1 (POU class 5 homeobox 1): reported as OCT4; experiment (PMID 17265694, 18415933, 29528446)
- PRDM1 (PR/SET domain 1): experiment (PMID 29528446)
- TFAP2C (transcription factor AP-2 gamma): experiment (PMID 29528446)
- ZAR1 (zygote arrest 1): experiment (PMID 15189828)

Cell Ontology: CL:0000586
Papers: Spatio-temporal expression of the germ cell marker genes MATER, ZAR1, GDF9, BMP15,andVASA in adult bovine tissues, oocytes, and preimplantation embryos. Biology of reproduction 2004 (PMID 15189828) | The developmental deposition of epiblast/germ cell-line derived cells in various organs as a hypothetical explanation of stem cell plasticity?. Acta neurobiologiae experimentalis 2007 (PMID 17265694) | The distribution and behavior of extragonadal primordial germ cells in Bax mutant mice suggest a novel origin for sacrococcygeal germ cell tumors. The International journal of developmental biology 2008 (PMID 18415933) | Human amniotic fluid stem cells possess the potential to differentiate into primordial follicle oocytes in vitro. Biology of reproduction 2014 (PMID 24571984) | DAZL limits pluripotency, differentiation, and apoptosis in developing primordial germ cells. Stem cell reports 2014 (PMID 25418731) | Characterization of migratory primordial germ cells in the aorta-gonad-mesonephros of a 4.5-week-old human embryo: a toolbox to evaluate in vitro early gametogenesis. Molecular human reproduction 2018 (PMID 29528446) | SSRE: Cell Type Detection Based on Sparse Subspace Representation and Similarity Enhancement. Genomics, proteomics & bioinformatics 2021 (PMID 33647482)
